microRNA set: positive regulation of cysteine-type endopeptidase activity involved in apoptotic process (GO:0043280)
Species: Homo sapiens
Database: miEAA, GO Annotations indirect mature

microRNAs (927):
hsa-miR-593-5p, hsa-miR-4768-3p, hsa-miR-376b-3p, hsa-miR-142-3p, hsa-miR-4295, hsa-miR-675-5p, hsa-miR-513a-5p, hsa-miR-6506-5p, hsa-miR-4458, hsa-miR-6513-3p, hsa-miR-4275, hsa-miR-548g-5p, hsa-miR-6825-5p, hsa-miR-30a-3p, hsa-miR-6507-3p, hsa-miR-377-5p, hsa-miR-3926, hsa-miR-23b-5p, hsa-miR-4786-3p, hsa-miR-2116-3p, hsa-miR-4777-3p, hsa-miR-424-5p, hsa-miR-4673, hsa-miR-3689a-3p, hsa-miR-30a-5p,
hsa-miR-128-3p, hsa-miR-6836-5p, hsa-miR-557, hsa-miR-650, hsa-miR-320c, hsa-miR-6742-3p, hsa-miR-660-3p, hsa-miR-744-5p, hsa-miR-4763-3p, hsa-miR-30b-3p, hsa-miR-548x-3p, hsa-miR-6871-5p, hsa-miR-19a-3p, hsa-miR-4638-5p, hsa-miR-4746-3p, hsa-miR-6835-3p, hsa-miR-146b-5p, hsa-miR-4526, hsa-miR-375-3p, hsa-miR-548at-5p, hsa-miR-4256, hsa-miR-200a-3p, hsa-miR-7-5p, hsa-miR-4493, hsa-miR-1183,
hsa-miR-376a-5p, hsa-miR-4798-5p, hsa-miR-6893-5p, hsa-miR-4307, hsa-miR-5006-5p, hsa-miR-195-3p, hsa-miR-146a-3p, hsa-miR-1307-3p, hsa-miR-137-3p, hsa-miR-181d-5p, hsa-miR-367-3p, hsa-miR-2276-5p, hsa-miR-548l, hsa-miR-877-3p, hsa-miR-452-3p, hsa-miR-548a-3p, hsa-miR-372-5p, hsa-miR-4744, hsa-miR-561-3p, hsa-miR-135a-5p, hsa-miR-3149, hsa-miR-548ah-5p, hsa-miR-532-3p, hsa-miR-875-5p, hsa-miR-221-5p,
hsa-miR-5700, hsa-miR-410-3p, hsa-miR-3176, hsa-miR-212-5p, hsa-miR-3924, hsa-miR-514b-5p, hsa-miR-4323, hsa-miR-4775, hsa-miR-595, hsa-miR-5571-5p, hsa-miR-1291, hsa-miR-6809-3p, hsa-miR-302d-3p, hsa-miR-99a-5p, hsa-miR-543, hsa-miR-22-3p, hsa-miR-3671, hsa-miR-3185, hsa-miR-6783-3p, hsa-miR-6766-5p, hsa-miR-6075, hsa-miR-6833-3p, hsa-miR-6815-3p, hsa-miR-151b, hsa-let-7b-5p,
hsa-miR-6747-3p, hsa-miR-499a-5p, hsa-miR-107, hsa-miR-2115-5p, hsa-miR-516a-3p, hsa-miR-450b-5p, hsa-miR-6807-5p, hsa-miR-30c-2-3p, hsa-miR-3918, hsa-miR-4324, hsa-miR-103a-3p, hsa-miR-329-3p, hsa-miR-4712-3p, hsa-miR-196a-5p, hsa-miR-4766-5p, hsa-miR-4426, hsa-miR-23a-5p, hsa-miR-6819-3p, hsa-miR-6788-5p, hsa-miR-874-5p, hsa-miR-488-5p, hsa-miR-3664-3p, hsa-miR-8063, hsa-miR-590-3p, hsa-miR-6797-3p,
hsa-miR-19b-3p, hsa-miR-378d, hsa-miR-212-3p, hsa-miR-4514, hsa-miR-3666, hsa-miR-27a-3p, hsa-miR-34a-5p, hsa-miR-15b-5p, hsa-miR-4690-5p, hsa-miR-2681-5p, hsa-miR-6858-5p, hsa-miR-570-3p, hsa-miR-4750-3p, hsa-miR-4653-5p, hsa-miR-125a-5p, hsa-miR-5583-3p, hsa-miR-6754-3p, hsa-miR-30d-5p, hsa-miR-21-3p, hsa-miR-6821-3p, hsa-miR-335-3p, hsa-miR-548c-3p, hsa-miR-4651, hsa-miR-34c-5p, hsa-miR-1255b-2-3p,
hsa-miR-302b-3p, hsa-miR-1200, hsa-miR-1303, hsa-miR-3605-5p, hsa-miR-518e-5p, hsa-miR-361-5p, hsa-miR-222-3p, hsa-miR-3922-5p, hsa-miR-3686, hsa-let-7e-5p, hsa-miR-6511b-5p, hsa-miR-33a-5p, hsa-miR-520e-3p, hsa-miR-7154-3p, hsa-miR-587, hsa-miR-29a-5p, hsa-miR-182-5p, hsa-miR-4999-3p, hsa-miR-5699-5p, hsa-miR-6499-3p, hsa-miR-124-3p, hsa-miR-197-3p, hsa-miR-8076, hsa-miR-421, hsa-miR-7844-5p,
hsa-miR-3191-5p, hsa-miR-5191, hsa-miR-7161-5p, hsa-miR-105-5p, hsa-miR-1273h-5p, hsa-miR-5197-5p, hsa-miR-4304, hsa-miR-371a-5p, hsa-let-7f-2-3p, hsa-miR-23a-3p, hsa-miR-1468-5p, hsa-miR-215-5p, hsa-miR-302a-5p, hsa-miR-153-3p, hsa-miR-2114-3p, hsa-miR-6787-3p, hsa-miR-200b-3p, hsa-miR-497-5p, hsa-miR-217-5p, hsa-miR-3688-3p, hsa-miR-3613-3p, hsa-miR-379-3p, hsa-miR-629-3p, hsa-miR-1297, hsa-miR-412-3p,
hsa-miR-4485-5p, hsa-miR-340-5p, hsa-miR-769-5p, hsa-miR-505-5p, hsa-miR-4795-3p, hsa-miR-4778-3p, hsa-miR-6750-3p, hsa-miR-1468-3p, hsa-miR-485-5p, hsa-miR-4683, hsa-miR-548ai, hsa-miR-3165, hsa-miR-1193, hsa-miR-642a-3p, hsa-miR-7703, hsa-miR-571, hsa-miR-4689, hsa-miR-548j-3p, hsa-miR-512-5p, hsa-miR-8073, hsa-miR-34b-3p, hsa-miR-4313, hsa-miR-4649-3p, hsa-miR-1911-3p, hsa-miR-1825,
hsa-miR-23b-3p, hsa-miR-103a-2-5p, hsa-miR-4279, hsa-miR-6836-3p, hsa-miR-224-3p, hsa-miR-1224-5p, hsa-miR-544b, hsa-miR-365a-5p, hsa-miR-17-5p, hsa-miR-766-5p, hsa-miR-2861, hsa-miR-25-3p, hsa-miR-6715b-5p, hsa-miR-208a-3p, hsa-miR-26b-5p, hsa-miR-520b-3p, hsa-miR-371a-3p, hsa-miR-16-2-3p, hsa-miR-7159-5p, hsa-miR-5583-5p, hsa-miR-4757-5p, hsa-miR-5683, hsa-miR-520g-3p, hsa-miR-596, hsa-miR-4495,
hsa-miR-548aw, hsa-miR-149-5p, hsa-miR-1271-5p, hsa-miR-619-5p, hsa-miR-3689c, hsa-miR-92b-3p, hsa-miR-4762-3p, hsa-miR-128-1-5p, hsa-miR-372-3p, hsa-miR-9-3p, hsa-miR-1227-3p, hsa-miR-887-5p, hsa-miR-3659, hsa-miR-615-3p, hsa-miR-503-5p, hsa-miR-6892-3p, hsa-miR-449a, hsa-miR-16-5p, hsa-miR-328-3p, hsa-miR-519b-5p, hsa-miR-378h, hsa-miR-5193, hsa-miR-193b-3p, hsa-miR-448, hsa-miR-3663-5p,
hsa-miR-7162-5p, hsa-miR-371b-5p, hsa-miR-4769-3p, hsa-miR-624-3p, hsa-miR-1298-5p, hsa-miR-1185-5p, hsa-miR-671-5p, hsa-miR-6732-3p, hsa-miR-532-5p, hsa-miR-6086, hsa-miR-5580-3p, hsa-miR-6083, hsa-miR-98-5p, hsa-miR-302b-5p, hsa-miR-29b-3p, hsa-miR-4252, hsa-miR-1207-5p, hsa-miR-570-5p, hsa-miR-4460, hsa-miR-4325, hsa-miR-141-3p, hsa-miR-548ba, hsa-miR-4524a-5p, hsa-miR-363-5p, hsa-miR-1294,
hsa-miR-6764-5p, hsa-miR-454-3p, hsa-miR-3915, hsa-miR-3194-5p, hsa-miR-8066, hsa-miR-31-3p, hsa-miR-199b-5p, hsa-miR-101-5p, hsa-miR-519e-3p, hsa-miR-1185-1-3p, hsa-miR-3188, hsa-miR-3163, hsa-miR-1284, hsa-miR-4438, hsa-miR-6072, hsa-miR-4713-5p, hsa-miR-608, hsa-miR-548av-3p, hsa-miR-4272, hsa-miR-577, hsa-miR-130b-3p, hsa-miR-6079, hsa-miR-4660, hsa-miR-670-5p, hsa-miR-3651,
hsa-miR-629-5p, hsa-miR-147a, hsa-miR-135b-5p, hsa-miR-8074, hsa-miR-642a-5p, hsa-miR-5580-5p, hsa-miR-4676-3p, hsa-miR-4422, hsa-miR-3177-5p, hsa-miR-651-5p, hsa-miR-130a-3p, hsa-miR-7106-3p, hsa-miR-4695-5p, hsa-miR-6890-5p, hsa-miR-6833-5p, hsa-miR-149-3p, hsa-miR-4691-5p, hsa-miR-10a-5p, hsa-miR-2277-3p, hsa-miR-7160-5p, hsa-miR-155-5p, hsa-miR-6775-3p, hsa-miR-891b, hsa-miR-429, hsa-miR-3133,
hsa-miR-4284, hsa-miR-203a-3p, hsa-miR-4716-5p, hsa-miR-4753-3p, hsa-miR-4706, hsa-miR-199a-5p, hsa-miR-6794-3p, hsa-miR-202-3p, hsa-miR-642b-3p, hsa-miR-5586-5p, hsa-miR-6778-3p, hsa-miR-7155-3p, hsa-miR-4735-5p, hsa-miR-522-5p, hsa-miR-3928-3p, hsa-miR-548az-3p, hsa-miR-1910-3p, hsa-miR-223-3p, hsa-miR-99b-3p, hsa-miR-3153, hsa-miR-3617-5p, hsa-miR-378f, hsa-miR-3174, hsa-miR-505-3p, hsa-miR-4436a,
hsa-miR-5703, hsa-miR-4639-3p, hsa-miR-668-3p, hsa-miR-155-3p, hsa-miR-3173-5p, hsa-miR-765, hsa-miR-204-5p, hsa-miR-181b-5p, hsa-miR-605-3p, hsa-miR-138-2-3p, hsa-miR-3689b-3p, hsa-miR-181c-5p, hsa-miR-552-5p, hsa-miR-20a-5p, hsa-miR-661, hsa-miR-3182, hsa-miR-3913-5p, hsa-miR-6878-3p, hsa-miR-4659b-3p, hsa-miR-363-3p, hsa-miR-6864-3p, hsa-miR-6745, hsa-miR-146a-5p, hsa-miR-208a-5p, hsa-miR-1233-3p,
hsa-miR-616-5p, hsa-miR-6818-3p, hsa-miR-4469, hsa-miR-2682-5p, hsa-miR-455-3p, hsa-miR-6891-3p, hsa-miR-548aq-3p, hsa-miR-15a-5p, hsa-miR-3677-5p, hsa-miR-8052, hsa-miR-4693-5p, hsa-miR-3672, hsa-miR-320a-3p, hsa-miR-940, hsa-miR-129-2-3p, hsa-miR-3190-5p, hsa-miR-3170, hsa-miR-6131, hsa-miR-4722-5p, hsa-miR-409-3p, hsa-miR-33b-5p, hsa-miR-7106-5p, hsa-miR-3180-5p, hsa-miR-186-3p, hsa-miR-1915-3p,
hsa-miR-6073, hsa-miR-660-5p, hsa-miR-331-3p, hsa-miR-3975, hsa-miR-4487, hsa-miR-5582-3p, hsa-let-7c-3p, hsa-miR-4753-5p, hsa-miR-4424, hsa-miR-22-5p, hsa-miR-6808-5p, hsa-miR-548x-5p, hsa-miR-5693, hsa-miR-3609, hsa-miR-518d-5p, hsa-miR-548au-3p, hsa-miR-589-5p, hsa-miR-3150b-3p, hsa-miR-6791-3p, hsa-miR-3169, hsa-miR-561-5p, hsa-miR-6849-5p, hsa-miR-4517, hsa-miR-562, hsa-miR-15b-3p,
hsa-miR-4738-3p, hsa-miR-449b-3p, hsa-miR-3652, hsa-miR-324-3p, hsa-miR-4802-3p, hsa-miR-4638-3p, hsa-miR-5585-5p, hsa-miR-151a-5p, hsa-miR-3680-3p, hsa-miR-1250-3p, hsa-miR-4732-3p, hsa-miR-6838-5p, hsa-miR-422a, hsa-miR-630, hsa-miR-640, hsa-miR-6837-3p, hsa-miR-148b-3p, hsa-miR-7151-3p, hsa-miR-4777-5p, hsa-miR-520c-5p, hsa-miR-4659a-3p, hsa-miR-6842-5p, hsa-miR-219a-1-3p, hsa-miR-519d-3p, hsa-miR-515-3p,
hsa-miR-525-5p, hsa-miR-191-3p, hsa-miR-30e-3p, hsa-miR-6744-3p, hsa-miR-6765-5p, hsa-miR-7152-5p, hsa-miR-3140-3p, hsa-miR-6720-5p, hsa-miR-106a-3p, hsa-miR-95-5p, hsa-miR-6727-3p, hsa-miR-4701-5p, hsa-miR-129-5p, hsa-miR-3646, hsa-miR-32-5p, hsa-miR-6799-5p, hsa-miR-378a-5p, hsa-miR-3160-3p, hsa-miR-3152-3p, hsa-miR-6875-3p, hsa-miR-4430, hsa-miR-4772-3p, hsa-miR-196b-5p, hsa-miR-6884-5p, hsa-miR-6881-3p,
hsa-miR-4677-3p, hsa-miR-520a-5p, hsa-miR-143-3p, hsa-miR-4251, hsa-miR-138-5p, hsa-miR-4456, hsa-miR-374c-3p, hsa-miR-539-5p, hsa-miR-4796-3p, hsa-miR-548aj-3p, hsa-miR-6790-3p, hsa-miR-3662, hsa-miR-486-3p, hsa-miR-21-5p, hsa-miR-4509, hsa-miR-4531, hsa-miR-320b, hsa-miR-125a-3p, hsa-miR-4677-5p, hsa-miR-10b-5p, hsa-miR-7977, hsa-miR-889-5p, hsa-miR-4755-3p, hsa-miR-6811-5p, hsa-miR-4797-5p,
hsa-miR-487b-3p, hsa-miR-4762-5p, hsa-miR-4662b, hsa-miR-6733-5p, hsa-miR-223-5p, hsa-miR-200c-3p, hsa-miR-6124, hsa-miR-378e, hsa-miR-3136-3p, hsa-miR-4727-3p, hsa-miR-3132, hsa-miR-302a-3p, hsa-miR-1224-3p, hsa-miR-526b-3p, hsa-miR-4717-5p, hsa-miR-3684, hsa-miR-1827, hsa-miR-6513-5p, hsa-miR-4516, hsa-miR-4707-5p, hsa-miR-342-3p, hsa-miR-4793-5p, hsa-miR-1306-5p, hsa-miR-3199, hsa-miR-586,
hsa-miR-195-5p, hsa-miR-5088-5p, hsa-miR-378a-3p, hsa-miR-323a-3p, hsa-miR-6840-5p, hsa-miR-934, hsa-miR-425-5p, hsa-miR-4707-3p, hsa-miR-4692, hsa-miR-34a-3p, hsa-miR-6753-5p, hsa-miR-3660, hsa-miR-6861-5p, hsa-miR-4533, hsa-miR-202-5p, hsa-miR-4421, hsa-miR-6076, hsa-miR-4635, hsa-miR-548n, hsa-miR-362-3p, hsa-miR-4455, hsa-miR-4289, hsa-let-7a-2-3p, hsa-miR-653-3p, hsa-miR-6849-3p,
hsa-miR-17-3p, hsa-miR-4440, hsa-miR-431-5p, hsa-miR-449b-5p, hsa-miR-208b-5p, hsa-miR-4269, hsa-miR-643, hsa-miR-6785-5p, hsa-miR-208b-3p, hsa-miR-665, hsa-miR-451a, hsa-miR-128-2-5p, hsa-miR-7847-3p, hsa-miR-3682-5p, hsa-miR-19b-2-5p, hsa-miR-6508-5p, hsa-miR-6781-5p, hsa-miR-452-5p, hsa-miR-4781-3p, hsa-miR-1251-3p, hsa-miR-1537-3p, hsa-miR-33a-3p, hsa-miR-3152-5p, hsa-miR-4500, hsa-miR-5011-5p,
hsa-miR-6840-3p, hsa-miR-6852-5p, hsa-miR-6777-5p, hsa-miR-892c-3p, hsa-miR-6858-3p, hsa-miR-3679-5p, hsa-miR-4537, hsa-miR-3929, hsa-miR-345-3p, hsa-miR-548s, hsa-miR-30c-1-3p, hsa-miR-18a-3p, hsa-miR-449c-5p, hsa-miR-365b-5p, hsa-miR-181a-5p, hsa-miR-5697, hsa-miR-548ar-3p, hsa-miR-670-3p, hsa-miR-6870-3p, hsa-miR-3614-5p, hsa-miR-5590-3p, hsa-miR-423-5p, hsa-miR-4478, hsa-let-7d-5p, hsa-miR-520a-3p,
hsa-miR-5571-3p, hsa-miR-6504-3p, hsa-miR-122-5p, hsa-miR-6756-5p, hsa-miR-8087, hsa-miR-8084, hsa-miR-4647, hsa-miR-6799-3p, hsa-miR-548aj-5p, hsa-miR-4671-3p, hsa-miR-4655-3p, hsa-miR-555, hsa-miR-6883-5p, hsa-miR-8067, hsa-miR-676-5p, hsa-miR-6769a-3p, hsa-miR-1244, hsa-miR-33b-3p, hsa-miR-664a-3p, hsa-miR-122b-3p, hsa-miR-4473, hsa-miR-6868-3p, hsa-miR-641, hsa-miR-3681-5p, hsa-miR-93-3p,
hsa-miR-96-5p, hsa-miR-638, hsa-miR-4510, hsa-miR-1304-5p, hsa-miR-126-5p, hsa-miR-380-3p, hsa-miR-1304-3p, hsa-miR-141-5p, hsa-miR-3192-3p, hsa-miR-516a-5p, hsa-miR-522-3p, hsa-miR-6895-3p, hsa-miR-548f-3p, hsa-miR-6855-5p, hsa-miR-6803-3p, hsa-miR-4752, hsa-miR-519a-5p, hsa-miR-92a-2-5p, hsa-miR-3115, hsa-miR-29c-3p, hsa-miR-324-5p, hsa-miR-20b-5p, hsa-miR-520d-3p, hsa-miR-6516-5p, hsa-miR-3919,
hsa-miR-1236-3p, hsa-miR-512-3p, hsa-miR-186-5p, hsa-miR-100-5p, hsa-miR-125b-5p, hsa-miR-150-5p, hsa-miR-1229-5p, hsa-miR-511-3p, hsa-miR-4466, hsa-miR-6889-5p, hsa-miR-4726-3p, hsa-miR-376c-3p, hsa-miR-548p, hsa-miR-507, hsa-miR-4713-3p, hsa-miR-527, hsa-miR-6810-3p, hsa-miR-1343-3p, hsa-miR-3148, hsa-miR-6132, hsa-miR-378c, hsa-miR-6779-5p, hsa-miR-184, hsa-miR-6512-3p, hsa-miR-25-5p,
hsa-miR-526a-5p, hsa-let-7f-5p, hsa-miR-1225-3p, hsa-miR-192-5p, hsa-miR-518a-5p, hsa-miR-301a-3p, hsa-miR-545-3p, hsa-miR-142-5p, hsa-miR-4742-5p, hsa-miR-8057, hsa-miR-6749-3p, hsa-miR-4682, hsa-miR-130b-5p, hsa-miR-622, hsa-miR-548f-5p, hsa-miR-1179, hsa-miR-648, hsa-miR-6814-5p, hsa-miR-133b, hsa-miR-7853-5p, hsa-miR-655-5p, hsa-miR-3122, hsa-miR-7150, hsa-miR-6877-3p, hsa-miR-4435,
hsa-miR-6739-5p, hsa-miR-3135b, hsa-miR-185-5p, hsa-miR-1205, hsa-miR-2467-3p, hsa-miR-214-3p, hsa-miR-3714, hsa-miR-1976, hsa-miR-6801-3p, hsa-miR-106b-5p, hsa-miR-3074-5p, hsa-miR-2467-5p, hsa-miR-620, hsa-miR-6798-5p, hsa-miR-5187-3p, hsa-miR-4698, hsa-miR-520f-3p, hsa-miR-450b-3p, hsa-miR-6843-3p, hsa-miR-3157-5p, hsa-miR-193b-5p, hsa-miR-148a-3p, hsa-let-7g-5p, hsa-let-7i-5p, hsa-miR-4784,
hsa-miR-4668-5p, hsa-miR-5089-5p, hsa-miR-6776-3p, hsa-miR-518f-5p, hsa-miR-935, hsa-miR-5699-3p, hsa-miR-450a-1-3p, hsa-miR-4719, hsa-miR-126-3p, hsa-miR-24-3p, hsa-miR-892b, hsa-miR-520c-3p, hsa-miR-29a-3p, hsa-miR-4282, hsa-miR-6792-3p, hsa-miR-5197-3p, hsa-miR-9-5p, hsa-miR-148a-5p, hsa-miR-1281, hsa-miR-4733-3p, hsa-miR-3202, hsa-miR-301b-3p, hsa-miR-30d-3p, hsa-miR-194-5p, hsa-miR-93-5p,
hsa-miR-4528, hsa-miR-4257, hsa-miR-548ae-3p, hsa-let-7g-3p, hsa-miR-1185-2-3p, hsa-miR-4724-5p, hsa-miR-558, hsa-miR-4645-5p, hsa-miR-3187-3p, hsa-miR-383-3p, hsa-miR-6511a-5p, hsa-miR-6736-3p, hsa-miR-1253, hsa-miR-4319, hsa-miR-484, hsa-miR-520h, hsa-miR-5196-3p, hsa-miR-4743-5p, hsa-miR-3943, hsa-miR-6732-5p, hsa-miR-346, hsa-miR-3921, hsa-miR-4465, hsa-miR-26a-5p, hsa-miR-5692a,
hsa-miR-6829-3p, hsa-miR-4721, hsa-miR-4725-5p, hsa-miR-378i, hsa-miR-302e, hsa-miR-106a-5p, hsa-miR-302d-5p, hsa-miR-1270, hsa-miR-548ag, hsa-miR-652-3p, hsa-miR-4722-3p, hsa-miR-4524b-5p, hsa-miR-5190, hsa-miR-376a-3p, hsa-miR-495-5p, hsa-miR-494-3p, hsa-let-7c-5p, hsa-miR-335-5p, hsa-miR-6502-3p, hsa-miR-4312, hsa-miR-769-3p, hsa-miR-6740-5p, hsa-miR-548ah-3p, hsa-miR-1247-3p, hsa-miR-3612,
hsa-miR-4727-5p, hsa-miR-3159, hsa-miR-216b-3p, hsa-miR-4512, hsa-miR-4262, hsa-miR-4433b-3p, hsa-miR-302c-3p, hsa-miR-205-5p, hsa-miR-516b-3p, hsa-miR-122-3p, hsa-miR-548am-3p, hsa-miR-4699-3p, hsa-miR-576-3p, hsa-miR-4496, hsa-miR-574-5p, hsa-miR-190a-3p, hsa-miR-3129-3p, hsa-miR-34b-5p, hsa-miR-27b-3p, hsa-miR-646, hsa-miR-6890-3p, hsa-miR-373-3p, hsa-miR-4427, hsa-miR-216a-5p, hsa-miR-455-5p,
hsa-miR-330-5p, hsa-miR-187-3p, hsa-miR-19b-1-5p, hsa-miR-6823-3p, hsa-miR-548u, hsa-miR-373-5p, hsa-miR-183-5p, hsa-miR-140-3p, hsa-miR-548e-3p, hsa-miR-301b-5p, hsa-miR-337-3p, hsa-miR-1913, hsa-miR-3922-3p, hsa-miR-4728-5p, hsa-miR-4786-5p, hsa-miR-4474-5p, hsa-miR-6817-5p, hsa-miR-4731-5p, hsa-miR-132-3p, hsa-miR-6752-5p, hsa-miR-523-5p, hsa-miR-5589-5p, hsa-miR-6741-3p, hsa-miR-6848-3p, hsa-miR-568,
hsa-miR-92a-3p, hsa-miR-4432, hsa-miR-4740-3p, hsa-miR-339-5p, hsa-miR-378b, hsa-miR-588, hsa-miR-5591-3p, hsa-miR-513c-5p, hsa-miR-30c-5p, hsa-miR-6780a-5p, hsa-miR-433-5p, hsa-miR-599, hsa-miR-6809-5p, hsa-miR-1248, hsa-miR-519c-5p, hsa-miR-4316, hsa-miR-193a-3p, hsa-miR-1257, hsa-miR-2116-5p, hsa-miR-197-5p, hsa-miR-4643, hsa-miR-92a-1-5p, hsa-miR-7110-5p, hsa-miR-510-5p, hsa-miR-218-5p,
hsa-miR-297, hsa-miR-4434, hsa-miR-4714-3p, hsa-miR-411-3p, hsa-miR-1237-3p, hsa-miR-5000-3p, hsa-miR-1277-5p, hsa-miR-4768-5p, hsa-miR-6894-5p, hsa-miR-593-3p, hsa-miR-221-3p, hsa-miR-6074, hsa-miR-301a-5p, hsa-miR-145-5p, hsa-miR-939-3p, hsa-miR-498-5p, hsa-miR-888-5p, hsa-miR-7153-5p, hsa-miR-6515-3p, hsa-miR-4684-5p, hsa-miR-4680-3p, hsa-miR-4691-3p, hsa-miR-5680, hsa-miR-4749-5p, hsa-miR-944,
hsa-miR-298, hsa-let-7a-5p
